Organism: Homo sapiens
Source: Harmonizome dataset COSMIC Cell Line Gene Mutation Profiles
Set type: cell line
Association: gene-cell line associations by mutation of gene in cell line
Measurement: gene mutation by data aggregation

Genes (1038):
MAPK4, KCNA7, PAIP1, XRN1, ATM, SLC16A5, RNASEL, ADK, ERBB2, ATP8B3, LRRC37B, ZFHX4, SYNJ1, SHISA9, HSD17B7, BAZ2B, BRAP, ARAP1, TROAP, MKNK1, SLC44A4, DEUP1, NSD3, ALG10B, KRTCAP2,
PCDH9, CEP170, BMP2, TTL, DIS3L, ZNF10, UFSP2, PTCHD3, AKAP3, BOC, ZYX, SIGLEC12, ATP5PD, DPEP2, LYST, MYO18B, GABBR1, MAP2K6, NEXMIF, CNTN4, KDM3B, EPHB3, ZFAT, DDX59, U2AF1L4,
TBP, FKBP8, TET1, PSD3, ZDHHC5, ACTR8, PRAMEF10, COL14A1, FGD4, CEP85, GTPBP3, ANGPTL1, TMX1, TBC1D25, CAB39, ZNRF4, STAB1, DMD, ASB12, NOAZFP, ANKRD6, TMEM8B, LRP1B, SMIM2, ARFGEF3,
PHF20, ZNFX1, TUBGCP6, CTU1, DCAKD, TLN1, CPB2, MYO1A, CCT8, TMED8, TMEM115, ROS1, SDCCAG8, PNPT1, TRPC6, LTN1, LARP6, NAALADL2, DZIP1L, LOC541473, SDAD1, ARL6, MON1B, SUSD5, SULT1C3,
SV2A, ATXN7, DNAH17, ZNF346, IGF2R, CNNM2, ATP5F1A, EDEM3, AHNAK2, MYH2, OSBPL11, MMP12, KIAA0408, SLC10A3, TBX2, CMTR1, RTL1, PCDHB3, TEX13B, NMNAT2, MCAM, ZNF236, MYCBP, AP2A1, FCSK,
CHD8, TLR2, SNX32, LRRK2, ALDH1A3, ZNF614, ITGAV, AR, SLC10A4, ZC3H15, PARD3, ABCA7, BRD4, C1QTNF9B, CDH2, CAPRIN2, MAP1A, PIF1, ATRNL1, MTMR8, SART3, UBE3A, EXOC3L1, MUC16, NABP2,
CD163L1, KCNV1, TMTC1, KRT72, DISC1, AP1G2, CR1L, CHST1, ELOC, SLC35B1, SLC26A9, POC1A, ACP3, QRICH2, ADCY6, MTCL1, LELP1, ABCC5, FAT2, TATDN3, XPNPEP1, BRINP2, ATR, TENM4, FCF1,
CREBZF, BET1L, NGEF, TTC33, MEGF10, TUBD1, MUC17, ABCA13, COL19A1, UNK, RNASEH1, B3GNT4, TMOD2, FRAS1, LRFN2, SYDE2, PRUNE2, UGT2B11, APPL1, RAPGEF5, TRAK2, MAP1B, SPATA18, BLTP1, GLOD5,
EBF3, LPGAT1, OR2B2, OR51M1, VMA12, MYLK4, CCDC180, SEC24B, PIK3R5, PKHD1, MAD2L2, SRCAP, MYOCD, INTS2, TTN, MINDY3, MVP, ESYT1, TTLL5, MUC6, YWHAB, H19, DPYD, TNXB, ADD2,
FAM81A, CATSPERT, UGT2A1, PRKG1, ZNF274, TET2, ERAP2, MYNN, PRPF39, RAPGEF6, LAMC2, MRAP, LBR, RSPH14, XIRP2, MS4A4E, ACACB, FASN, DPP6, RASGRP2, SNX2, STUB1, AFF3, FBN3, P2RY13,
MAP3K7, RYR2, DNAH7, BASP1, CCDC77, UBR3, C3AR1, ZRANB3, AOX1, EPB41L1, TRIM29, GPRASP1, ZNF443, SLITRK5, URB2, DSEL, ALPK2, MMP20, RPL3L, GPAM, MACO1, UBA1, MKLN1, HDAC6, ATP13A4,
MPRIP, GBA2, POLQ, TBL3, MAPK8IP3, DYDC1, TMEM187, CCSER1, ZFYVE26, SLC26A1, NOS2, ANKRD30B, CCL14, CDC40, AKAP5, MAN1A1, ASTN1, KIF15, OR2B6, PPP6R1, PGBD4, OR1F1, L3MBTL2, KIAA0586, OTUD7A,
KATNB1, MRPS16, KRTAP5-9, NHERF4, NOP16, CACNG7, SYMPK, SLC28A2, STAG2, CDH22, RPL4, CPLX2, PLIN5, ABCA6, OR14J1, HCRTR2, ITIH5, NSMCE4A, CA2, COQ8A, MAST2, PXDNL, DEPDC1, PIK3CD, FKBP6,
TBC1D8B, ECSIT, LPCAT4, USP33, SCN8A, KAT6B, SH3GL3, HERC6, ATP8B1, ZHX2, GOLGA4, DDX50, ZNF100, CHD7, LCK, DCHS2, MDN1, TRIM3, PDLIM5, SPATA9, LIMA1, POFUT3, NCAPG, PROM2, LOXHD1,
TARBP1, HOXB1, RTN4IP1, CUL9, OR10H5, RHPN2, MGST3, ASXL2, CUBN, MAN1A2, SOS1, JAKMIP3, POM121C, MLKL, STEAP4, URGCP, KMO, CHTF18, ZNF324B, F2, CES2, NFX1, PIP4P1, MRPL48, NAV3,
RTTN, ZFAND2B, OR5K2, ALOXE3, CAPN13, RASAL3, SNRPA, MPP4, LCE2A, TRIM49C, VWF, KCNK13, HEMK2, MYO5A, NT5C, ANO4, FAM86C1P, IFT122, LARP1B, FAM135B, THAP9, ZSCAN32, SLC28A1, UBAP2, SAMD15,
VIT, DNAJC11, ACAD10, ITPR1, FBXW12, ALG11, NCAM1, CNTRL, CATSPER3, USP4, SPACA3, IL17RA, LGALS3BP, ZNF705G, PIK3CA, SLC5A9, NUP205, ANKRD36C, SSRP1, AMACR, TFDP3, PAX5, OPHN1, IFT74, RELB,
TCP1, PLIN4, GABRB2, OAS1, FBXO43, DLL3, ABCA8, GLB1L3, STK4, PPP1R3D, CILP2, XKR3, CDC42BPB, MACF1, MARCKSL1, TRPV4, F8, TTC24, FAT4, METTL13, SBF2, SLC22A2, ZNF549, BPIFB6, CTBP2,
OTOGL, NID1, CAPN5, ZNF407, FGD3, UHMK1, CDH1, EPHB1, SHPRH, KLHDC7A, COL15A1, MYH14, KDM8, ZNF611, ZNF638, CHTOP, CERS3, KLHL7, UNC13C, MTERF4, KRTAP5-1, ZC3HAV1, LTBP4, YLPM1, KCTD1,
ACTL7A, SLX4, ADGRL3, LRBA, MEI1, UBE2NL, DNPEP, CECR2, WWC1, SYNGAP1, HYDIN, ASB11, HMCN1, OR10S1, RB1CC1, SPG11, COL22A1, SLC30A3, KY, TECPR1, PIK3CG, TMPRSS11D, SEMA4C, MTMR3, OR4N2,
TTC5, TTC22, NUDT4, ZNF22, TSPEAR, MTX1, SLC25A40, AK5, OR10J1, PASD1, CSTF2T, PPP2R2B, SCN5A, GPR20, OSBPL1A, KIF19, SLC6A8, TNS2, TRIM46, ELOVL1, MUC20, FDXR, ZNF160, NAP1L4, VARS2,
CAMTA2, ZFP36L1, GP2, CACNA1S, DYNC1I2, AARS2, RDH12, KNL1, ENPEP, TBX10, ATP6V1B1, ABCA9, TEAD3, PADI2, TTC13, PJA2, SLC38A6, PSD2, RIMS2, SLC17A5, CXCR1, KLHL1, CAD, DHFR2, CREB1,
UBA5, ATP6V1A, BCORL1, ATP2C1, ZNF121, SIRPB2, LRCH3, RSPH1, CLCN3, RPS6KA1, ADGRB1, AKR1C4, MBD6, SEMA3G, CARMIL3, MADD, TRPM1, SNAPC4, TRPC4, FLII, TUBB8, CCNA1, CDAN1, OR8J1, RP1L1,
TMEM94, ADGRV1, ADGB, USP38, TMEM178A, NLRP13, CEACAM8, LRP1, MAD1L1, ALDOB, TNMD, PAK1, GJC2, OR4C5, ELP4, MYT1L, WNT7A, TSNARE1, MIS18BP1, PHLDA3, PPP3CA, ACAT1, SKOR1, ATP11C, ABAT,
AMER2, MIEF2, THADA, MSL2, PML, STAM2, NFATC2, FAM135A, MELTF, LAMA1, DONSON, TOP3B, CINP, GABRB1, SPG21, GMFB, GLYATL2, TEX2, ZFX, TMCC2, LNPEP, KLHL18, AP2A2, POLR2B, KIAA0930,
GTF3C1, TCFL5, BOD1L1, NEB, NOS1, DSTYK, USP6, PHF3, MYPN, RSF1, DCDC1, FLG, OSR2, POLR1B, FBXW10, PIK3C2G, CACNA2D4, SACK1D, GRIK4, INPP5J, SGCG, SALL1, KIF3B, CATSPER1, SIRT2,
IPPK, SLC5A11, ATP11B, BRMS1, ARHGAP4, CRIPTO, PCDHA1, SPOCK2, SLAMF6, ITGA5, ZBTB26, VAX1, SRRM2, OLR1, CACNA1C, DSCAML1, LCMT1, PRKDC, EXOC2, TTC39C, ARMC9, HSD3B7, CIMIP2B, ADAM29, ADAMTS1,
ROCK2, PTPRO, CRACR2B, ABCE1, PUS3, ARFIP1, ITFG2, BCL11B, ZNF257, PRCC, LRP2, PCDH17, YY1AP1, ARHGEF38, CAPN14, CP, MGA, SLC38A4, POLR2E, THG1L, PCDHB6, NFATC4, SLC9D1, SERPINI2, NFASC,
ATRX, VN1R2, ANKRD26, GYPB, FSIP2, PSG6, PDIA3, ZNF598, ENAM, ABCA2, UBQLN3, CANX, FAM193A, ZNF331, BLTP3B, SHE, TTC7B, SULF1, KIF1B, USP19, COPB2, ADGRG7, SLC22A11, NBPF14, GRM5,
ZNF74, ST6GAL1, KIF20B, H4C4, RPF2, ZNF433, ANAPC5, GAA, MAPK8IP1, DGKQ, CEP295, CENPH, CDT1, LDHAL6B, PCDHA4, ACAN, PLXNA4, TRIM64C, PDE1C, CFAP44, VPS50, PHKB, HRH3, DVL1, EBI3,
BCLAF1, ADCY2, VPS13C, CRB2, ADCY4, TLN2, STAU2, SUZ12, NLRP7, PTPRS, METTL22, DFFA, CCDC116, ZNF662, IFT88, RIMBP2, NLRC3, PCNT, KCNMB3, KCNA6, MAP3K10, XPOT, GHSR, AGAP1, EEPD1,
SLC39A6, MAT1A, MMRN1, SEC24C, ZNF385D, BMP10, DLEU7, GSTO2, SPACA1, STAB2, ULK1, IFI16, LONP1, ITGA4, ESRP2, CEP162, ISLR2, MYH11, COPS5, HSPG2, DZANK1, WFDC5, TDRKH, ITGB4, FKRP,
CATSPER2, TRAPPC8, MUC4, FBXO42, HEATR5B, TP53TG5, KCNH5, ZNF318, CRIP1, ANKRD36, MSMB, HEATR1, TMC2, TNR, LHX1, LCE1B, CD163, FRMPD2, PTDSS2, PIGZ, THRAP3, TSPYL2, MUCL3, ALKBH1, SAMD4A,
NAPA, FLT1, OSBPL6, SEMA4G, NAT10, LRRIQ1, IDI2, NUP85, PYGL, NOL11, SIK3, SLC26A8, TP53BP1, FANCE, USP43, RGS22, CLEC4D, CHL1, FNBP4, POLG, RNF213, CHKA, HYAL1, SMTN, PRMT9,
ZEB2, PTPRA, ARL4C, ENTPD7, SERPINB4, ACAT2, OSBPL3, GADL1, PTPRG, C1R, MORN1, OPLAH, CDRT15, LGR4, PKHD1L1, UBE3B, GRM8, PRR22, CYP2A6, PLAU, CNGA4, CYP27B1, UGT3A1, ASPM, C4BPA,
WNT2, TSSK2, SYCE1, NYNRIN, SS18L1, ZNF582, PPFIA3, NEO1, TCIRG1, EYS, MFSD1, ADAMTSL2, NCOA5, TIAM2, ANK2, DRD3, NFYA, MGRN1, TAF1D, ALPK3, USP37, NUPR1, KRT6C, ZNF292, PTEN,
RBM15, LAMB4, ITPR3, PSME4, NCAM2, OR52I2, MKKS, FRY, DCDC2, MID1, SPTBN2, LGSN, UMOD, GSC2, SLC24A5, MICAL2, VGF, KIAA1217, MYO5C, NXF3, CASP8AP2, SLC5A3, UBXN2B, SUSD6, ARHGEF17,
RNF123, IDH3G, NXF1, SLC26A4, PCNX1, KIAA1671, CPE, SYBU, MYO19, ARK2C, HMGXB4, AKAP8L, MMS22L, VWA3A, ARHGAP30, CPNE1, CDC42BPG, XAGE5, AGPS, APOA5, FRYL, PKD1L3, LRRC37A3, AP3B1, KRTAP26-1,
ORC1, KDM4E, BEND3, CHAT, TAS1R2, ASIC2, FTSJ3, GOLGA8H, XPR1, TMED5, AKR1B1, HELLS, TCERG1L, TRIM36, ADAM22, ASAP1, EPC1, DHX34, GPR75, PPP1R7, OPCML, PAX6, OBSCN, MUC12, ZNF846,
OR52I1, IQCH, NES, BIRC6, THBS3, CCDC74A, CALM3, NUP98, OR51L1, VPS13D, DMBT1, SPATA2, CPO, MAP6, ABCC12, CREBBP, ZNF30, CORO7, SEPTIN6, PHF20L1, ZC3H11A, ENAH, KMT2C, MAP2K3, SH3BP5L,
FAM20A, ADAM18, PPP4R4, CDH6, H4C12, MLXIP, DENND4C, MNDA, PPP1R3A, CLEC7A, CEP152, FGFR4, ATP6V0A4, SAMD14, ZNF700, CSMD2, CNOT7, CCDC38, ARSD, KLHDC2, IGF2BP2, PSMD3, IFT140, LRRTM3, PRAMEF4,
DIDO1, TDRD6, DCTN1, SEC61A2, CYP2A7, ITPR2, SYNGR4, LRRC36, CFAP46, NBEAL2, ANKIB1, MED21, CENPT

Gene set: MDA-MB-453
